Organism: Homo sapiens
Source: Harmonizome dataset DGIdb Drug Targets 2026
Set type: drug
Association: protein-drug associations by data aggregation and curation
Measurement: association by data aggregation

Genes (20):
- SLC18A1 (solute carrier family 18 member A1)
- HSPA4 (heat shock protein family A (Hsp70) member 4)
- HTR5A (5-hydroxytryptamine receptor 5A)
- HTR7 (5-hydroxytryptamine receptor 7)
- SLC18A2 (solute carrier family 18 member A2)
- HTR1B (5-hydroxytryptamine receptor 1B)
- DRD5 (dopamine receptor D5)
- HTR2A (5-hydroxytryptamine receptor 2A)
- DRD1 (dopamine receptor D1)
- HTR1D (5-hydroxytryptamine receptor 1D)
- ADRA1B (adrenoceptor alpha 1B)
- ADRA1D (adrenoceptor alpha 1D)
- HTR2B (5-hydroxytryptamine receptor 2B)
- ADRA1A (adrenoceptor alpha 1A)
- HTR2C (5-hydroxytryptamine receptor 2C)
- HTR1A (5-hydroxytryptamine receptor 1A)
- HPGD (15-hydroxyprostaglandin dehydrogenase)
- CYP2C9 (cytochrome P450 family 2 subfamily C member 9)
- CYP2C19 (cytochrome P450 family 2 subfamily C member 19)
- EHMT2 (euchromatic histone lysine methyltransferase 2)

Gene list: KETANSERIN
Link: https://dgidb.org/results?searchType=drug&searchTerms=KETANSERIN
